Organism: Mus musculus
Source: miEAA, GO Annotations indirect mature

microRNAs (7):
mmu-miR-146a-5p, mmu-miR-146b-5p, mmu-miR-301b-3p, mmu-miR-3082-5p, mmu-miR-3102-3p, mmu-miR-466m-3p, mmu-miR-466o-3p

microRNA set: putrescine transmembrane transporter activity (GO:0015489)
